Organism: Homo sapiens
Source: Harmonizome dataset GWASdb SNP-Disease Associations
Set type: disease
Association: gene-disease associations by manual GWAS curation
Measurement: genetic association by data aggregation from genome-wide association and other genetic association studies

Genes (15):
- HCP5 (HLA complex P5)
- HLA-DQB1 (major histocompatibility complex, class II, DQ beta 1)
- BTNL2 (butyrophilin like 2)
- BAG6 (BAG cochaperone 6)
- HLA-DRA (major histocompatibility complex, class II, DR alpha)
- EHMT2 (euchromatic histone lysine methyltransferase 2)
- PBX2 (PBX homeobox 2)
- PRRC2A (proline rich coiled-coil 2A)
- GPANK1 (G-patch domain and ankyrin repeats 1)
- ST6GAL1 (ST6 beta-galactoside alpha-2,6-sialyltransferase 1)
- PPARG (peroxisome proliferator activated receptor gamma)
- LY6G5B (lymphocyte antigen 6 family member G5B)
- AIF1 (allograft inflammatory factor 1)
- ALG10B (ALG10 alpha-1,2-glucosyltransferase B)
- MCTP2 (multiple C2 and transmembrane domain containing 2)

Set: hepatitis
Link: http://jjwanglab.org/gwasdb/gwasdb2/gwasdb2/go_trait/DOID:2237
